Fraser syndrome 1
Rattus norvegicus, Rat Genome Database disease ontology annotations

A Fraser syndrome that has material basis in homozygous or compound heterozygous mutation in the FRAS1 gene on chromosome 4q21.21.

Identifier: DOID:0111405
Synonyms: CRYPTOPHTHALMOS SYNDROME; FRAS1-RELATED DISORDERS; FRASRS1
Parent terms: is a Fraser syndrome
Evidence codes: ISO sequence orthology

Genes annotated directly (3):
- Fras1 (Fraser extracellular matrix complex subunit 1): ISO from OMIM; ISO from ClinVar PMID:12766769; ISO PMID:12766769
- Frem2 (FRAS1 related extracellular matrix 2): ISO from ClinVar PMID:18203166
- Grip1 (glutamate receptor interacting protein 1): ISO from ClinVar PMID:25741868
